Compounds and their targets, Probes & Drugs
Organism: Homo sapiens
Each line gives the genes, then the name.

ESR1 (biochemical pActivity 9.55); ESR2 (biochemical pActivity 7.47); RORC (biochemical pActivity 4.45) -> Y 134
ESR1 (biochemical pActivity 9.68; cellular pActivity 9.52) -> SRN-927 Racemate
ESR1 (biochemical pActivity 9.7); ESR2 (biochemical pActivity 8.59) -> PD082212
ESR1 (biochemical pActivity 9.82); ESR2 (biochemical pActivity 9.57) -> PD178528
ESR1 (cellular pActivity 10.0) -> ERD-876
ESR1 (cellular pActivity 10.08); ESR2 (cellular pActivity 10.08) -> (Rac)-Acolbifene
ESR1 (cellular pActivity 10.28) -> GNE-149
ESR1 (cellular pActivity 10.4) -> PD070496
ESR1 (cellular pActivity 10.55) -> estrogen
ESR1 (cellular pActivity 5.02) -> PD182073
ESR1 (cellular pActivity 5.08); ESR2 (cellular pActivity 6.45) -> PD181723
ESR1 (cellular pActivity 5.16); ESR2 (cellular pActivity 6.77) -> PD180139
ESR1 (cellular pActivity 5.17) -> PD215728
ESR1 (cellular pActivity 5.29) -> PD215734
ESR1 (cellular pActivity 5.29) -> PD215744
ESR1 (cellular pActivity 5.47) -> PD215746
ESR1 (cellular pActivity 5.47) -> PD215763
ESR1 (cellular pActivity 5.54) -> PD215756
ESR1 (cellular pActivity 5.6) -> PD215750
ESR1 (cellular pActivity 5.6) -> PD215761
ESR1 (cellular pActivity 5.68) -> PROTAC ERα Degrader-4
ESR1 (cellular pActivity 5.69) -> PD215752
ESR1 (cellular pActivity 5.73) -> PD215738
ESR1 (cellular pActivity 5.73) -> PD215759
ESR1 (cellular pActivity 5.73) -> PD215765
ESR1 (cellular pActivity 5.75); ESR2 (cellular pActivity 6.86) -> PD181654
ESR1 (cellular pActivity 5.81) -> PD215732
ESR1 (cellular pActivity 5.84) -> PD215767
ESR1 (cellular pActivity 5.86) -> PD182212
ESR1 (cellular pActivity 5.88) -> PD182211
ESR1 (cellular pActivity 5.9) -> PD215748
ESR1 (cellular pActivity 5.9) -> PD215771
ESR1 (cellular pActivity 5.95) -> PD215773
ESR1 (cellular pActivity 5.97) -> PD215740
ESR1 (cellular pActivity 6.0) -> ERD-2218
ESR1 (cellular pActivity 6.01) -> PD215730
ESR1 (cellular pActivity 6.01) -> PD215754
ESR1 (cellular pActivity 6.01) -> PD215769
ESR1 (cellular pActivity 6.1) -> PD182210
ESR1 (cellular pActivity 6.1) -> PD187385
